Organism: Homo sapiens
Source: Probes & Drugs

Targets (4):
- PRKAB1 (protein kinase AMP-activated non-catalytic subunit beta 1): cellular pActivity 6.26
- PRKAG1 (protein kinase AMP-activated non-catalytic subunit gamma 1): cellular pActivity 6.26
- PRKAA1 (protein kinase AMP-activated catalytic subunit alpha 1): cellular pActivity 6.26
- HDAC6 (histone deacetylase 6): biochemical pActivity 6.32

Compound: ZLN024
